FOXD4L5 (forkhead box D4 like 5)
Homo sapiens, ChEA3 tissue library, urinary

Content: genes co-expressed with the factor in samples of this tissue

Co-expressed genes (300):
SPATA31D1, RGSL1, LPAL2, SPATA31D5P, RP11-402K9.1, CDC27P3, USP17L2, LINC02898, RP5-1000K24.2, ADGRG4, CFAP92, HTN3, REXO1L1P, KCNV1, TOPAZ1, SPATA31D3, CSMD3, AC009091.1, WDR87, EPPIN, GNRHR2, PCDHA4, AC008072.1, HTN1, HTRA4,
OR7E94P, AGBL1, KIAA2012, REDIC1, LDHAL6CP, ZNF670-ZNF695, CCDC122, GPR26, SPATA31D2P, MGAT4C, C4BPB, KCNU1, AL023806.1, ASB4, OR11A1, GALR1, RP11-460G11.2, ABCC12, SPATA31B1P, RAB6C-AS1, OLA1P3, C8orf34, SPINK9, FAM135B, GOLGA6A,
EPS15P1, GOLGA6L22, ANKRD66, SCN10A, GRAMD4P3, RP11-574M7.1, ASTN2, RP11-536C10.3, DNAH9, ZNF200, RPL3L, ZP2, USP17L11, TOGARAM2, GABRA6, CYB5R5, CFAP69, SRD5A1, DNAH8, GADL1, TRIM51EP, EFCAB6, TMC2, EYS, PSG11,
CHIAP2, TTC7B, TRAPPC3L, NEGR1, STK33, KLRD1, SLFN12L, FMO10P, TRPM1, RP11-74M13.4, RGR, RP11-738O11.9, GLIPR1L2, ZSCAN30, AP002962.1, ACBD7, TPH2, ASB3, CTCFL, DNAH3, PATE4, KCNE4, GABRG3, HNRNPA1P40, ZC3H11D,
MIPOL1, PPP5D1P, INO80C, TEX9, POTEC, KIR3DX1, C12orf76, MYLK3, CLLU1, NWD1, FGF13, OR51F3P, NOS2P3, UTS2B, PATE2, CRYBB2P1, C4orf36, TMEM212, AC017081.1, AC017081.3, TCAF2, USH2A, TBC1D29P, PRDM7, OPRM1,
MUC17, RP11-749H20.3, CCDC144A, CYP46A1, RP11-169L17.3, GRM4, OR4K3, MTCO1P1, VNN3P, RP1-274L7.4, SULT1B1, XKR4, PARP15, NLRP5, SPATA6L, CMSS1, PABPC1P13, CCDC169, RP11-455G16.1, PABPC1P8, ATP10B, AKR1B15, ZNF519, LCN15, ANKRD30BP2,
CORIN, ANKRD20A19P, DYNAP, TCTN1, CNGB1, ZDHHC15, CCDC125, SHC4, SUCLG2P4, GRIN2B, MYT1L, FAM90A24, RP11-104H15.12, CHRNB4, OPN5, NXNL2, TMCO5A, L2HGDH, AE000660.4, ZKSCAN3, SERTAD4BP, LECT2, CFAP221, MTND5P3, TEX35,
PRLHR, ALG11, OTOA, OR8L1P, RP11-59E19.3, VWC2, ANKRD20A8P, MOSPD2, PRNT, ANKRD30B, GYG2P1, CCDC30, KIF6, TECRL, MTRFR, CAPS2, MAS1, RP11-204E4.4, RPS4XP5, RP1-76C18.1, RP11-153M7.3, RP11-307A17.2, ST8SIA5, CTD-2311M21.2, RPAP2,
CCT6B, GDPD4, SLC35D4, ZAN, SULT1C5P, DCDC1, RP11-744K17.8, CYB5R4, DDX11L1, MUC12, AC073333.1, LCLAT1, WTIP, RP11-526A4.1, OR51P1P, RP11-10O17.1, DNM1P34, SLC4A8, ANKRD20A3P, RP11-526D8.7, FAM9B, UNC80, AC009299.4, CSMD2, SOD2,
ARHGAP22, SLCO1A2, ZNF705G, NPFFR1, TNR, TBC1D8B, HNRNPA1P54, C4orf17, GOLGA6L6, RPS6KL1, TRABD2A, TMEM182, MED9, C12orf60, MTND5P7, DELEC1, CCDC144NL, HERC2P8, AC015922.5, ATXN3, FAR2P1, HELB, FAM241A, IGFL4, IQCF3,
WHAMMP2, KCNB1, GSG1, RP11-566K19.12, DPY19L2P2, SV2C, KIAA1328, CLN5, USP29, AC079753.4, MOBP, SHISA9, NPAP1P6, MTND1P17, RP11-111M22.2, TRIM64B, HERC2P5, ST18, CFAP54, ADGRF5P1, ZNF470, MYORG, CYSLTR1, CDKL5, RP11-407P18.1,
CDKL3, AC008565.1, SLC27A5, PGA3, DNAH11, POU2AF1, ZNF365, AC125634.1, NAV3, CCDC83, ALG9, OR4A14P, ATP5F1AP10, ABCA17P, FRMPD2, KIF2B, AC008132.13, WDPCP, ADGRF2P, FAM9C, SPP2, SLC24A4, FCRL4, RP5-905H7.6, ITPRID1
